Organism: Homo sapiens
Source: Harmonizome dataset CCLE Cell Line Gene Expression Profiles
Set type: cell line
Association: gene-cell line associations by differential expression of gene across cell lines
Measurement: gene expression by microarray

High expression (164):
RFPL1, NDN, ZNF280B, HSCB, ADAM17, ZBTB2, ANKAR, LOC100505811, EIF2AK2, MISO1, COX7B2, ZNF35, LINC00471, SGCZ, ISG15, NR0B1, IFNB1, LOC643085, IFIT5, GCLC, ADAM21, ASIP, TRAV17, CAND2, RBMXL2,
PLEKHA3, HAPSTR1, LOC401324, SPEM2, RFPL2, UBP1, IFI6, LINC00339, HERC5, MAML1, TAS2R39, PHKA1-AS1, SLC25A26, LOC100507599, TRPC1, LOC339593, VGLL2, DNAAF4, LINC00470, OOSP2, ZXDA, ERBIN, LOC283914, FKBPL, SACS-AS1,
STARD6, FBXO45, GAR1, IFNA5, LPP-AS2, HDX, DTX3L, NEIL3, RLIM, C6orf62, LOC145783, ZNF503-AS1, HPF1, IGLV3-25, SQSTM1, IFI44L, PRNT, PITPNB, LOC339975, IFI27, IFIT1, OGFOD3, TCEAL8, YY1, C9orf57,
REG1CP, TNIP3, TRAM1L1, PANK2, LOC401068, TRPM6, PP12613, SLC19A4P, B4GALT6, MAGEA1, MX1, IFNL2, ZNF280A, IFI35, LOC285423, CMPK2, NCBP2, PLSCR4, CSN3, RAP2C, SP100, IFI44, TSPYL1, ANO5, RABIF,
MAGEE1, KYNU, BBX, ZNF835, ELOA, VMA21, USP51, ASB3, PRDM13, UQCC4, NMRAL2P, RIGI, RUVBL2, CNGA3, SEC14L4, TM2D3, PRDX1, OR14J1, NAP1L2, PLSCR1, ZNF2, TOR1AIP2, ZCCHC2, CECR2, NAA15,
ARL13B, LINC00299, PLSCR2, LYRM2, CCDC117, SRXN1, LOC648691, LOC284395, TRAPPC13, SIN3A, HSD3B2, EGLN1, UNC45B, DMGDH, BEX5, FTSJ3, PURA, ADIPOR1, CARD18, PSMG3, PLOD2, LOC100505570, GBP1P1, DCAF17, STYX,
ZNF234, UBE2G2, MGC2889, GEMIN7, CD99P1, RSAD2, SLC9C2, POMGNT2, HYAL6P, IRF7, FAM199X, UPK1A, HCG4, KIAA0319

Low expression (197):
STRAP, GCFC2, SSC4D, YPEL4, INKA1, IRX1, BAIAP2L2, MAP2K7, CACFD1, SELENOH, BIN3, KCNQ1OT1, NAPSB, TMIGD2, RBM23, ZFPL1, PABPC3, LOC283335, PINX1, FHIP2B, PET100, TYK2, PTPRCAP, HM13, RALGDS,
PTPA, LOC90784, FUS, C2CD4B, DIO3, OGDH, DHRS12, SLC22A31, FABP2, PCDHGA10, GPR153, ERN2, WWP2, RTN4RL1, FBXL8, TUBA3C, ATP5PF, COX19, XPO7, MROH6, DCTN6, HAP1, CDKN2D, ZNF358, SLC26A10P,
SCUBE1, AKR1E2, SSTR3, LHB, ABCA2, FZD9, ZNF92, PLIN4, PRR34, TSPAN31, USP49, REEP4, PTCRA, PNLIP, SEMA6C, CARD11, GUCA2A, LIPE, EBF2, TMEM259, INTS9, KLK9, STIP1, ARVCF, RCOR2,
LFNG, TCF15, IGHV1-46, NOS1AP, CRYBB2P1, MRPL39, DDB1, FBRS, GTF2I, IGFALS, ATP6V1B2, CELF3, SARAF, GPC2, AKAP3, TTI2, KCNJ10, SMARCA4, FITM1, SUGP2, CLIP3, FOXO4, CAMKK1, MMP24, ESPNL,
BNIPL, MATCAP1, SYT5, FUZ, DYRK1B, PTGER1, ESPN, CHCHD5, OTUB1, AKAP8L, LENEP, MLXIP, RHD, KMT5C, SH3YL1, TAF6L, LGI4, CPSF1, GAL3ST4, MYL7, PRKACG, EVA1B, MTIF3, R3HCC1, LOC100652999,
PCDHB12, NUDT17, GGA1, IFNA10, LRCH4, ZAP70, ATP6V1F, CLEC1B, APOA4, LIMS2, ASPDH, ZMYND8, CLEC4GP1, ERVFRD-1, MGAT3, KRT77, PTOV1, LINC00851, TRAP1, CHIA, ASMT, TAL2, GRAP, SLC12A9, HAPLN2,
TRPV5, SLC39A4, PPP2R2A, IL17B, NACC1, POLR2J4, B4GALT2, HAO2, PIGO, MIRLET7BHG, FBLN2, SND1-IT1, HAND1, AOC4P, SND1, CLTC-IT1, HNRNPUL2, TMEM71, DPY30, MIGA2, LRSAM1, AKAP9, NR2E1, GGT5, CAPN12,
INTS10, TMEM8B, PXMP4, IGHV3-23, BRF1, TP53I13, RETN, D21S2088E, ANKRD35, PDK2, ESRRA, SMIM19, PDAP1, SIGLEC8, MVD, TPPP, CES1P1, RAB1B, TNNC2, PLXNB1, TMEM61, GIGYF1

Gene list: HCC1438
cell line derived from lung (Cancer Cell Line Encyclopedia)
